Organism: Homo sapiens
Source: miEAA, GO Annotations indirect mature

microRNAs (515):
hsa-miR-6847-3p, hsa-miR-4779, hsa-miR-16-5p, hsa-miR-374b-5p, hsa-miR-4793-3p, hsa-miR-384, hsa-miR-548av-5p, hsa-miR-6747-3p, hsa-miR-129-2-3p, hsa-miR-378a-3p, hsa-miR-183-3p, hsa-miR-7110-3p, hsa-miR-449c-5p, hsa-miR-448, hsa-miR-6797-5p, hsa-miR-340-5p, hsa-miR-6778-3p, hsa-miR-5011-5p, hsa-miR-590-3p, hsa-miR-4438, hsa-miR-6514-3p, hsa-miR-206, hsa-miR-152-3p, hsa-miR-27b-3p, hsa-miR-8069,
hsa-miR-99b-3p, hsa-miR-2682-5p, hsa-miR-548aw, hsa-miR-5692a, hsa-miR-4529-5p, hsa-miR-8082, hsa-miR-6893-5p, hsa-miR-195-3p, hsa-miR-514b-5p, hsa-miR-8071, hsa-miR-3145-3p, hsa-miR-27a-3p, hsa-miR-1910-5p, hsa-miR-3150a-3p, hsa-miR-4761-5p, hsa-miR-6130, hsa-miR-3665, hsa-miR-6129, hsa-miR-6724-5p, hsa-miR-190a-3p, hsa-miR-502-3p, hsa-miR-548aj-3p, hsa-miR-2054, hsa-miR-30a-3p, hsa-miR-3922-3p,
hsa-miR-8485, hsa-miR-320a-3p, hsa-miR-8070, hsa-miR-3190-5p, hsa-miR-7849-3p, hsa-miR-7853-5p, hsa-miR-4469, hsa-miR-29a-5p, hsa-miR-5685, hsa-miR-6860, hsa-miR-4510, hsa-miR-548aj-5p, hsa-miR-3915, hsa-miR-7155-3p, hsa-miR-328-3p, hsa-miR-10a-5p, hsa-miR-1256, hsa-miR-491-3p, hsa-miR-96-5p, hsa-miR-6801-5p, hsa-miR-3922-5p, hsa-miR-21-5p, hsa-miR-548aq-3p, hsa-miR-185-5p, hsa-miR-1246,
hsa-miR-3135b, hsa-miR-346, hsa-miR-1185-1-3p, hsa-miR-7153-5p, hsa-miR-1298-5p, hsa-miR-1237-3p, hsa-miR-6825-5p, hsa-miR-15b-5p, hsa-miR-383-3p, hsa-miR-3924, hsa-miR-2116-3p, hsa-miR-3675-3p, hsa-miR-3934-5p, hsa-miR-3671, hsa-miR-6716-3p, hsa-miR-6849-3p, hsa-miR-4464, hsa-miR-761, hsa-miR-767-5p, hsa-miR-548c-3p, hsa-miR-7850-5p, hsa-miR-222-3p, hsa-miR-615-3p, hsa-miR-3606-3p, hsa-miR-505-3p,
hsa-miR-4256, hsa-miR-410-3p, hsa-miR-7154-3p, hsa-miR-877-3p, hsa-miR-5682, hsa-miR-6852-5p, hsa-miR-4772-5p, hsa-miR-4769-5p, hsa-miR-6791-5p, hsa-miR-2681-3p, hsa-miR-6817-3p, hsa-miR-1179, hsa-miR-374a-5p, hsa-miR-6134, hsa-miR-203a-5p, hsa-miR-203b-3p, hsa-miR-588, hsa-miR-646, hsa-miR-3928-3p, hsa-let-7b-3p, hsa-miR-939-5p, hsa-miR-4533, hsa-miR-4700-5p, hsa-miR-6868-3p, hsa-miR-128-3p,
hsa-miR-3663-5p, hsa-miR-3176, hsa-miR-5703, hsa-miR-6790-3p, hsa-miR-4465, hsa-miR-4701-5p, hsa-miR-548ae-3p, hsa-miR-452-5p, hsa-miR-4426, hsa-miR-661, hsa-miR-612, hsa-miR-7977, hsa-miR-140-3p, hsa-miR-193b-3p, hsa-miR-7847-3p, hsa-miR-6807-5p, hsa-miR-5192, hsa-miR-3926, hsa-miR-6873-3p, hsa-miR-513a-3p, hsa-miR-1-3p, hsa-miR-4266, hsa-miR-4725-5p, hsa-miR-6757-3p, hsa-miR-373-5p,
hsa-miR-4717-5p, hsa-miR-6888-5p, hsa-miR-3613-5p, hsa-miR-3149, hsa-miR-221-3p, hsa-miR-331-3p, hsa-miR-4667-3p, hsa-miR-520d-5p, hsa-miR-3136-3p, hsa-miR-27a-5p, hsa-miR-3187-5p, hsa-miR-5087, hsa-miR-409-3p, hsa-miR-1266-3p, hsa-miR-541-3p, hsa-miR-182-5p, hsa-miR-4802-3p, hsa-miR-214-5p, hsa-miR-939-3p, hsa-miR-942-5p, hsa-miR-4781-5p, hsa-miR-1207-5p, hsa-miR-184, hsa-miR-4310, hsa-miR-196a-3p,
hsa-miR-8089, hsa-miR-3685, hsa-miR-455-5p, hsa-miR-5091, hsa-miR-4680-3p, hsa-miR-155-5p, hsa-miR-1250-3p, hsa-miR-514a-5p, hsa-miR-6811-3p, hsa-miR-1915-5p, hsa-miR-1297, hsa-miR-491-5p, hsa-miR-6516-3p, hsa-miR-548x-3p, hsa-miR-151a-3p, hsa-miR-6133, hsa-miR-1290, hsa-miR-4647, hsa-miR-4643, hsa-miR-6721-5p, hsa-miR-6836-5p, hsa-miR-150-5p, hsa-miR-501-5p, hsa-miR-4435, hsa-miR-296-5p,
hsa-miR-5197-5p, hsa-miR-371a-5p, hsa-miR-15a-5p, hsa-miR-6787-3p, hsa-miR-3138, hsa-miR-329-3p, hsa-miR-6515-3p, hsa-miR-6132, hsa-miR-490-5p, hsa-miR-7151-3p, hsa-miR-605-5p, hsa-miR-6131, hsa-miR-4768-5p, hsa-miR-6791-3p, hsa-miR-218-5p, hsa-miR-367-5p, hsa-miR-6079, hsa-miR-6761-5p, hsa-miR-5739, hsa-miR-372-5p, hsa-miR-1972, hsa-miR-1468-3p, hsa-miR-4648, hsa-miR-6127, hsa-miR-670-3p,
hsa-miR-1288-5p, hsa-miR-4306, hsa-miR-466, hsa-miR-302c-5p, hsa-miR-153-5p, hsa-miR-4284, hsa-miR-4695-5p, hsa-miR-5693, hsa-miR-3116, hsa-miR-3119, hsa-miR-29a-3p, hsa-miR-4720-5p, hsa-miR-511-3p, hsa-miR-4654, hsa-miR-876-5p, hsa-miR-377-3p, hsa-miR-449a, hsa-miR-548g-5p, hsa-miR-6771-3p, hsa-miR-6868-5p, hsa-miR-1303, hsa-miR-302f, hsa-miR-425-5p, hsa-miR-103a-3p, hsa-miR-3688-5p,
hsa-miR-6856-3p, hsa-miR-769-5p, hsa-miR-4531, hsa-miR-195-5p, hsa-miR-3065-3p, hsa-miR-590-5p, hsa-miR-744-5p, hsa-miR-181a-5p, hsa-miR-4735-5p, hsa-miR-183-5p, hsa-miR-4775, hsa-miR-5692b, hsa-miR-5093, hsa-miR-4657, hsa-miR-199a-5p, hsa-miR-34a-5p, hsa-miR-34b-5p, hsa-miR-4308, hsa-miR-4667-5p, hsa-miR-6793-3p, hsa-miR-371b-5p, hsa-miR-92a-3p, hsa-miR-8068, hsa-miR-4644, hsa-miR-98-3p,
hsa-miR-654-5p, hsa-miR-378a-5p, hsa-miR-922, hsa-miR-26a-5p, hsa-miR-548v, hsa-miR-5587-5p, hsa-miR-7152-3p, hsa-miR-129-5p, hsa-miR-4693-3p, hsa-miR-4430, hsa-miR-607, hsa-miR-891a-3p, hsa-miR-5699-3p, hsa-miR-148b-3p, hsa-miR-29c-3p, hsa-miR-1193, hsa-miR-6829-3p, hsa-miR-4714-3p, hsa-miR-4799-3p, hsa-miR-504-5p, hsa-miR-30c-5p, hsa-miR-4753-5p, hsa-miR-214-3p, hsa-miR-30b-5p, hsa-miR-124-3p,
hsa-miR-4482-5p, hsa-miR-6512-3p, hsa-miR-3159, hsa-miR-498-5p, hsa-miR-5697, hsa-miR-216b-5p, hsa-miR-513c-3p, hsa-miR-1185-2-3p, hsa-miR-3155a, hsa-miR-885-3p, hsa-miR-3688-3p, hsa-miR-369-3p, hsa-miR-26a-1-3p, hsa-miR-582-3p, hsa-miR-33a-3p, hsa-miR-5580-5p, hsa-miR-7855-5p, hsa-miR-4672, hsa-miR-3175, hsa-miR-5189-5p, hsa-miR-5195-3p, hsa-miR-193a-3p, hsa-miR-3663-3p, hsa-miR-1287-5p, hsa-miR-191-5p,
hsa-miR-26b-5p, hsa-miR-3202, hsa-miR-34b-3p, hsa-miR-6871-3p, hsa-miR-6749-3p, hsa-miR-548x-5p, hsa-miR-644a, hsa-miR-4714-5p, hsa-miR-4421, hsa-miR-297, hsa-miR-4753-3p, hsa-miR-302d-5p, hsa-miR-6872-3p, hsa-miR-8064, hsa-miR-455-3p, hsa-miR-155-3p, hsa-miR-211-5p, hsa-miR-4733-5p, hsa-miR-4680-5p, hsa-miR-5692c, hsa-miR-4516, hsa-miR-888-5p, hsa-miR-1248, hsa-miR-137-3p, hsa-miR-940,
hsa-miR-4692, hsa-miR-1260b, hsa-miR-517c-3p, hsa-miR-7157-5p, hsa-miR-513c-5p, hsa-let-7a-3p, hsa-miR-497-5p, hsa-miR-603, hsa-miR-7702, hsa-miR-651-3p, hsa-miR-4534, hsa-miR-6759-3p, hsa-miR-517a-3p, hsa-miR-587, hsa-miR-766-3p, hsa-miR-512-5p, hsa-miR-24-3p, hsa-miR-3187-3p, hsa-miR-130b-3p, hsa-miR-1470, hsa-miR-6083, hsa-miR-5683, hsa-miR-548j-3p, hsa-miR-20b-5p, hsa-miR-3619-5p,
hsa-miR-205-5p, hsa-miR-107, hsa-miR-409-5p, hsa-miR-34a-3p, hsa-miR-4514, hsa-let-7f-1-3p, hsa-miR-145-5p, hsa-miR-3155b, hsa-miR-6718-5p, hsa-miR-200a-3p, hsa-miR-1277-5p, hsa-miR-6720-5p, hsa-miR-1207-3p, hsa-miR-6808-5p, hsa-miR-335-5p, hsa-miR-765, hsa-miR-3652, hsa-miR-4313, hsa-miR-7703, hsa-miR-22-3p, hsa-miR-3074-5p, hsa-miR-656-3p, hsa-miR-567, hsa-miR-1236-3p, hsa-miR-186-3p,
hsa-miR-4750-3p, hsa-miR-5004-3p, hsa-miR-6838-5p, hsa-miR-301a-5p, hsa-miR-764, hsa-miR-432-3p, hsa-miR-6089, hsa-miR-219a-2-3p, hsa-miR-548n, hsa-miR-132-3p, hsa-miR-5588-5p, hsa-miR-3167, hsa-miR-506-3p, hsa-miR-223-5p, hsa-miR-4690-3p, hsa-miR-203b-5p, hsa-miR-5010-5p, hsa-miR-302b-5p, hsa-miR-494-3p, hsa-miR-187-5p, hsa-miR-224-5p, hsa-miR-4252, hsa-miR-621, hsa-miR-4724-5p, hsa-miR-556-3p,
hsa-miR-29b-3p, hsa-miR-766-5p, hsa-miR-4307, hsa-miR-146b-5p, hsa-miR-6773-5p, hsa-miR-524-5p, hsa-miR-1292-3p, hsa-miR-640, hsa-miR-7152-5p, hsa-miR-508-5p, hsa-miR-146a-5p, hsa-miR-892b, hsa-miR-130a-3p, hsa-miR-8054, hsa-miR-105-5p, hsa-miR-4795-3p, hsa-miR-3941, hsa-miR-129-1-3p, hsa-miR-23b-3p, hsa-miR-3165, hsa-miR-125a-3p, hsa-miR-4495, hsa-let-7f-2-3p, hsa-miR-339-5p, hsa-miR-4491,
hsa-miR-127-3p, hsa-miR-4434, hsa-miR-424-5p, hsa-miR-6833-3p, hsa-miR-362-3p, hsa-miR-3911, hsa-miR-548am-3p, hsa-miR-616-5p, hsa-miR-6821-3p, hsa-miR-548s, hsa-miR-1343-5p, hsa-miR-4755-3p, hsa-miR-203a-3p, hsa-miR-4684-5p, hsa-miR-548k, hsa-miR-6878-5p, hsa-miR-3130-5p, hsa-miR-6763-5p, hsa-miR-6894-5p, hsa-miR-1285-3p, hsa-miR-26a-2-3p, hsa-miR-7158-3p, hsa-miR-4790-3p, hsa-miR-4292, hsa-miR-4736,
hsa-let-7b-5p, hsa-miR-6782-3p, hsa-miR-6504-3p, hsa-miR-4326, hsa-miR-548ah-3p, hsa-miR-10b-5p, hsa-miR-30a-5p, hsa-miR-1228-3p, hsa-miR-34c-5p, hsa-miR-449b-5p, hsa-miR-130b-5p, hsa-miR-4662b, hsa-miR-342-3p, hsa-miR-551b-5p, hsa-let-7a-5p, hsa-miR-651-5p, hsa-miR-147a, hsa-miR-6880-5p, hsa-miR-1-5p, hsa-miR-548f-5p, hsa-miR-4683, hsa-miR-541-5p, hsa-miR-6735-3p, hsa-miR-9-5p, hsa-miR-3691-3p,
hsa-miR-6809-3p, hsa-miR-4789-5p, hsa-miR-31-3p, hsa-miR-4291, hsa-miR-484, hsa-miR-501-3p, hsa-miR-500b-3p, hsa-miR-1249-5p, hsa-miR-4635, hsa-miR-561-5p, hsa-miR-624-5p, hsa-miR-301b-5p, hsa-miR-122-3p, hsa-miR-4525, hsa-miR-6090

microRNA set: positive regulation of cell-matrix adhesion (GO:0001954)
